PMC6073502 F3
Homo sapiens, Enrichr library PFOCR Pathways 2023

Study: PMC6073502
Set type: genes read from a pathway figure of a published paper
Resource: https://pfocr.wikipathways.org/

Genes (13):
SUMO3, ADD2, MDH1, FBP1, PRDX2, ACTC1, LGMN, GOT1, PDIA3, PEBP1, ACTB, ALB, VDAC1
